muscle layer of dorsal pelvic urethra
Mus musculus, Alliance of Genome Resources curated wild-type expression

Identifier: EMAPA:31577
Parent terms: part of muscle layer of pelvic urethra
Aspect: anatomical structure

Genes expressed here (4):
- Dnmt3a (DNA methyltransferase 3A): (TS22, RNA in situ)
- Kdm1a (lysine (K)-specific demethylase 1A): (TS22, RNA in situ)
- Dnmt3b (DNA methyltransferase 3B): (TS22, RNA in situ)
- Dnmt1 (DNA methyltransferase 1): (TS22, RNA in situ)
